# anus

Organism: Homo sapiens
Source: Harmonizome dataset TISSUES Text-mining Tissue Protein Expression Evidence Scores
Set type: tissue
Association: protein-tissue associations from automated text-mining of biomedical literature
Measurement: association by text-mining

The posterior opening of the alimentary canal. (BRENDA Tissue and Enzyme Source Ontology, BTO_0001680)

Genes (156):
APOLD1, SALL1, FREM1, ST18, KRT20, KRT7, CDX2, LGALS7B, UBA2, ARMC10, MID2, SAE1, PTHLH, CDKN2A, LYPD3, PTER, FBXO42, API5, TBX2, KRT8, PIP, NHLH2, REG1B, PURA, ADAR,
EPRS1, TP53, PECR, PCSK5, CD4, LGALS2, HOXD12, ZNF135, SP6, SMYD3, CREB3L1, MNX1, KRT5, PIGN, KRT14, UBE2I, TRPC4AP, FGF10, DCXR, HES4, SEMA5A, AQP1, ATP12A, TNFRSF9, ATP4A,
GP2, USP9X, MKKS, OPLAH, PTH, IL17RC, CD34, TBX20, ADH7, SHH, NRAS, SNRPD1, GLI3, PDGFRA, DTNA, IGF1, GLI2, MUC6, TRPM1, MPST, VIT, GDF11, SYP, IRX2-DT, FUT2,
NAPSA, TNFSF15, AQP3, KRAS, TPBG, MAP9, HRAS, MPIG6B, MPO, SLC26A6, ATG16L1, ALDH3A1, ADH4, EDNRB, REEP5, FLG, CD6, MLNR, HOXD13, FANCA, LGALS7, KRT17, MCM8, TP63, ENO2,
RECK, B4GALT5, CRYGS, CDX1, MLN, PTF1A, CRYGD, TBX1, TAC1, ADH1A, SLC26A3, CARTPT, CLDN1, KRT13, MKI67, AQP8, CLDN7, ANXA6, TIPARP, ADH1B, CRP, CAMP, IFNA21, TERF1, SOX3,
SOCS2, RET, NR4A1, ARNT, IFNA17, NPTXR, SUMF2, TST, UROD, PDSS1, CSN1S1, HSF4, CA7, CHGA, WNT2, KIT, EOMES, MIR145, MSH2, APPL1, ALB, CRYZ, F3, CYP26A1, EPHB2,
SRPX2, WDFY2, MUC2, TYRO3, CBL, KDR
